# Cebpa (CCAAT/enhancer binding protein alpha) (part 9 of 9)

Organism: Mus musculus
Source: UniBind robust binding sites
Method: ChIP-seq peaks with a well-placed motif match, within 1000 bases of a transcription start site; from most of the collection's experiments

Genes with a site, most supported first, continued:
Cdc37l1, Ak3, Ermp1, Mlana, Uhrf2, Mbl2, ENSMUSG00000058816, Rpl9-ps6, Pten, Lipm, Ifit3, Ifit1bl1, ENSMUSG00000118212, Rpp30, Gm50112, ENSMUSG00000089397, Cep55, ENSMUSG00000069554, Fra10ac1, Lgi1, Gm50150, ENSMUSG00000117785, Tctn3, Ccnj, Gm23113,
Ankrd2, Golga7b, Gm16244, ENSMUSG00000092250, Gm24400, Gm50334, Gm20538, Hif1an, Gm29594, Fgf8, ENSMUSG00000093525, 4833438C02Rik, Gm50281, Mir8090, ENSMUSG00000117697, Gm50325, ENSMUSG00000118003, ENSMUSG00000088855, Gm36339, Smndc1, ENSMUSG00000117768, Gm50402, Acsl5, Gm32441, Pnliprp1,
Hspa12a, ENSMUSG00000091378, Nanos1, Gm13199, Upf2, Gm13219, Gm23608, Atp5f1c, Kin, Mir669l, Mir466f-2, Gm13293, Gm13291, Gm37742, Nebl, A930004D18Rik, Otud1, Gm13347, Gm13378, ENSMUSG00000082516, Ankrd68, Spopl, ENSMUSG00000083729, ENSMUSG00000083116, Il36rn,
Cacna1b, Tor4a, Clic3, Ptgds, Traf2, Tmem141, Lcn5, Glt6d1, Mymk, Sardh, AA645442, Tsc1, Barhl1, Gm13547, Zer1, ENSMUSG00000099041, Gm14471, Sh3glb2, ENSMUSG00000075416, Gpr107, D330023K18Rik, Ncs1, Abl1, Gm13427, LOC139307843,
Qrfp, ENSMUSG00000050592, Dnm1, Gm13413, Naif1, Cdk9, Mir2861, Mir3960, Ttc16, Ptrh1, ENSMUSG00000085397, Gm23546, Gm13537, Rabepk, Gsn, 9030204H09Rik, Or1j8, Or1j22-ps1, Or1j15, Gm17893, Gm44063, Gm44443, ENSMUSG00000082508, Olfml2a, Wdr38,
ENSMUSG00000085755, Arpc5l, Gm13504, ENSMUSG00000082536, Mir6336, ENSMUSG00000100135, Orc4, Kif5c, Lypd6b, Gm13490, Nmi, Gpd2, Gm13574, Baz2b, Ifih1, Gm22020, Scn2a, Mir6335, Gm13614, Abcb11, Lrp2, ENSMUSG00000081857, Sp5, ENSMUSG00000086699, Dlx2,
Gm13663, ENSMUSG00000084213, Sp9, Scrn3, Cirsr, ENSMUSG00000086546, Chrna1, ENSMUSG00000085387, Lnpk, ENSMUSG00000087205, Hoxd13, Hoxd3, Haglr, ENSMUSG00000100303, ENSMUSG00000081833, Gm13670, Ift70a2, Osbpl6, ENSMUSG00000084101, Nckap1, Gm28675, Gm13686, Itgav, Gm13692, ENSMUSG00000081980,
Gm52948, ENSMUSG00000097187, Gm49332, Or8j3, Or8k23, Or8k24, ENSMUSG00000080752, Or5t5, Or12e1, Or10ag54, ENSMUSG00000080713, Or4c107, Or4a39, Or4a69, Or4a73, Or4c3d, ENSMUSG00000081248, ENSMUSG00000081834, Mir1955, Mir7222, Gm13889, Rag2, Gm13866, Trim44, ENSMUSG00000065683,
Apip, Pdhx, Elf5, Gm13878, Cd59a, Qser1, Them7, Rcn1, ENSMUSG00000105450, Gm22813, ENSMUSG00000077480, Gm45346, Platr8, Or4k37, Or4f14d, G630016G05Rik, ENSMUSG00000087910, Vps18, Rtf1, Itpka, Map1a, Gm14978, Terb2, Patl2, Sord,
Ap4e1, Gm14244, Gm29010, Fbln7, Gm10762, Chchd5, Gm14039, ENSMUSG00000081888, Gm28196, Tgm3, Nop56, Cpxm1, ENSMUSG00000089662, Gm11037, ENSMUSG00000083671, Smox, Adra1d, Tmem230, 4921508D12Rik, ENSMUSG00000086650, ENSMUSG00000085709, Jag1, ENSMUSG00000085911, Ndufaf5, Esf1,
ENSMUSG00000074763, Kif16b, Gm11673, ENSMUSG00000086384, ENSMUSG00000092758, Thbd, Gm14120, Cst11, Zfp120, Nanp, Snph, Angpt4, Mir1953, Gm14158, Defb22, Defb36, Dusp15, Pdrg1, ENSMUSG00000081013, ENSMUSG00000083732, a, Phf20, Myl9, Gm14231, Tldc2,
Gm20412, Gm25129, Gm14201, Gm14205, Ttpal, ENSMUSG00000087129, ENSMUSG00000086179, Ctsa, Neurl2, Slc12a5, Ncoa5, 1700025C18Rik, Zfp663, Trp53rka, Slc2a10, Gm28163, Gm14268, Gm17096, Ddx27, Znfx1, Zfas1, Gm25878, ENSMUSG00000098430, B4galt5, Slc9a8,
Pard6b, ENSMUSG00000086348, Gm14260, Tshz2, AY702102, Gm14641, Tfap2c, Rbm38, Atp5f1e, ENSMUSG00000078868, Gm14403, Zfp931, Gm17180, Osbpl2, Lama5, ENSMUSG00000088334, ENSMUSG00000084033, Rtel1, Abhd16b, Gm25879, Gm14496, ENSMUSG00000098982, ENSMUSG00000098307, ENSMUSG00000103881, Gm37918,
ENSMUSG00000103399, Gm6236, Fabp9, Ralyl, ENSMUSG00000103769, Hltf, Cpb1, Gm37136, Nlgn1, Gm26040, Kcnmb2, Kcnmb3, Gm23214, Fxr1, Gm43077, Dnajc19, Sox2, Gm57858, Gm43079, Pou5f1-rs11, Bbs7, Bltp1, Bbs12, Gm43414, Gm20755,
Fat4, ENSMUSG00000086181, ENSMUSG00000089520, Slc25a31, ENSMUSG00000106000, Gm38047, Gm37268, Gm37533, Gm37498, Gm37199, ENSMUSG00000103012, Setd7, Gm37465, Gm37202, Gm10293, Gm2447, ENSMUSG00000105481, Gm6204, Gm24851, Trpc4, Gm5641, Ccdc169, Gm42843, Gm2622, Gm26671,
1700007F19Rik, ENSMUSG00000104586, Serp1, Eif2a, Igsf10, Gm38186, Gm38288, Aadacl2fm3, Aadacl2fm1, Gm9696, Plch1, Vmn2r2, ENSMUSG00000093416, ENSMUSG00000103513, Gm37078, ENSMUSG00000102914, Gm37330, Veph1, Gm42568, ENSMUSG00000103345, Schip1, 1110032F04Rik, Gm17641, Gm37617, Gm20754,
Gm37897, Fnip2, Mir7010, Sfrp2, Gm7115, Mnd1, Gm42812, Gm23850, Cd5l, Pear1, Hapln2, Rhbg, Bglap3, Rxfp4, Gm43714, Scamp3, Gm43737, Mir92b, Efna4, ENSMUSG00000097004, ENSMUSG00000074467, Gm15417, Creb3l4, Slc39a1, ENSMUSG00000105350,
Snapin, S100a14, Gm42674, S100a4, S100a7a, Loricrin, Sprr2j-ps, Sprr4, Lce1g, Lce1j, Gm38201, Lce3c, Crct1, Gm5773, Lingo4, Gm42464, Gm15265, Mir7013, Gm22301, Mir8099-1, Gabpb2, Gm16740, Rps10-ps1, Vps45, Gm20632,
ENSMUSG00000074398, Ankrd35, Cd160, Bcl9, Notch2, Adam30, Gdap2, Wdr3, Gm42868, Man1a2, ENSMUSG00000087759, Vtcn1, ENSMUSG00000083546, Gm42939, Gm42679, Nr1h5, Gm27024, Gm25199, Gm10964, Hipk1, Gm17956, Gm43260, Gm23077, Wnt2b, 4930564D02Rik,
Cimap3, ENSMUSG00000106093, Chil5, Chil3, Gm43709, Cd53, ENSMUSG00000050179, Lamtor5, ENSMUSG00000106426, ENSMUSG00000106359, Eps8l3, Gstm7, Gm43746, Gm25592, Gpr61, Sypl2, ENSMUSG00000105961, Mybphl, Gm23336, Wdr47, Prmt6, ENSMUSG00000105509, Gm43407, Gm18429, ENSMUSG00000105729,
Gpr88, Lrrc39, Gm9332, ENSMUSG00000084674, ENSMUSG00000106455, Gm43608, Gm42777, Gm43609, Abca4, Gm4610, Fnbp1l, Gm10959, Gm42510, Gm43656, Gm42628, Gm42663, Rpl34, Gm42997, Lef1, Lef1os1, Gm18546, Ddit4l, Gm42610, Dnajb14, Gm43088,
Gm15460, Adh6a, 4930425O10Rik, Gm19080, Bmpr1b, Mir6381, ENSMUSG00000105317, Gm43614, Gm33651, Gm43616, Gm24728, Gm16325, Gm10288, ENSMUSG00000103349, Gm38068, Gm43575, Ifi44, Gipc2, ENSMUSG00000097293, Gm43857, Gm40182, St6galnac3, 5730460C07Rik, ENSMUSG00000064731, Acadm,
Gm42942, ENSMUSG00000086708, Gm43527, Zranb2, ENSMUSG00000105834, Wls, Gm11797, Gm37689, Tox, Gm12920, ENSMUSG00000083220, Cfap418, Plekhf2, Cibar1, Triqk, Pip4p2, Tmem64, Decr1, Nbn, Parail, Gm11864, ENSMUSG00000089090, Cpne3, Usp45, Gm11897,
ENSMUSG00000081592, Ube2j1, 4933421O10Rik, Rngtt, Gm11934, Zfp292, Mir873a, Mir873b, Topors, 4933428C19Rik, ENSMUSG00000082008, Bag1, Gm24837, Kif24, Nudt2, Myorg, Dnai1, Galt, Stoml2, Gm25010, Mir5106, Melk, 5730488B01Rik, Fbxo10, Frmpd1,
ENSMUSG00000093185, Gm12410, Tbc1d2, Gm568, Gm12434, Stx17, Smc2, Smc2os, Or13c25, Or13d1, ENSMUSG00000083735, n-R5s185, ENSMUSG00000087077, ENSMUSG00000081504, Tmem245, Frrs1l, ENSMUSG00000073846, Mir3095, ENSMUSG00000083834, Lpar1, Gm12579, Gm12529, E130308A19Rik, Mup2, Mup-ps4,
Mup-ps6, Mup13, Mup-ps10, Hdhd3, Alad, Tex48, Gm11225, Cdk5rap2, Gm11409, ENSMUSG00000092661, Gm5860, Gm11264, Gm11415, Gm12421, Acer2, Ifna13, Gm12629, ENSMUSG00000081987, ENSMUSG00000063314, Plaa, ENSMUSG00000085377, Cyp2j5, Gm12697, I0C0044D17Rik, Alg6,
Efcab7, Ror1, Gm12706, ENSMUSG00000081553, Raver2, Gm12793, Mir101a, Gm12744, Pars2, Mrpl37, Lrrc42, Ift25, ENSMUSG00000085549, Rab3b, ENSMUSG00000088014, Gm22497, Gm12819, Trabd2b, Gm12830, Atpaf1, Faah, Ipp, ENSMUSG00000086890, ENSMUSG00000070834, Gm22980,
Snord38a, Rnf220, ENSMUSG00000087228, Cdc20, Gm12857, Or13p8, Or10ak16, Or10ak7, Slc2a1, Gm12868, Tmem269, Ybx1, Rimkla, Gm12957, Foxo6, ENSMUSG00000065409, ENSMUSG00000105585, Gm12900, Bmp8a, Eva1b, Map7d1, Trappc3, 5730409E04Rik, Zmym1, Gm22221,
Gjb3, Gm12968, 1700086P04Rik, Zbtb8a, Marcksl1, Fam167b, Gm12967, ENSMUSG00000099322, Col16a1, Fabp3, ENSMUSG00000073752, Nkain1, ENSMUSG00000093793, Matn1, Ptpru, ENSMUSG00000102602, ENSMUSG00000083757, ENSMUSG00000084105, Gmeb1, Rcc1, Snora73b, Atp5if1, Gm12999, Themis2, Ahdc1,
Cd164l2, Sytl1, ENSMUSG00000086850, Man1c1, Ldlrap1, Ncmap, ENSMUSG00000081136, Mir700, Rcan3, Nipal3, Grhl3, Cnr2, Tcea3, Hnrnpr, Gm13002, ENSMUSG00000089199, Gm13010, Hspg2, Rap1gap, Rap1gapos, Eif4g3, Hp1bp3, Kif17, Pla2g5, Otud3,
Htr6, Nbl1, ENSMUSG00000083404, Iffo2, Pax7, ENSMUSG00000095878, Gm26226, Szrd1, Hspb7, Srarp, Zbtb17, Agmat, Efhd2, Gm29367, Eef2-ps2, ENSMUSG00000081792, Pramel12, ENSMUSG00000028590, Aadacl4fm5, Gm13224, Gm13245, ENSMUSG00000094017, ENSMUSG00000082176, Zfp982, Gm15951,
ENSMUSG00000096440, ENSMUSG00000078494, Fbxo2, Ubiad1, Gm23303, ENSMUSG00000082860, ENSMUSG00000086606, Dffa, Cenps, ENSMUSG00000086949, Gm13067, Mir34a, Gm37795, Gm13091, Vamp3, Nol9, Tas1r1, Plekhg5, Tnfrsf25, Espn, ENSMUSG00000098385, Hes3, Chd5, Lrrc47, Arhgef16,
Prxl2b, Tnfrsf14, Rer1, Cdk11b, Gm16023, Ccnl2, 9430015G10Rik, ENSMUSG00000105800, Pex1, Rbm48, Gatad1, Krit1, Ankib1, Fzd1, ENSMUSG00000083921, Gm43112, Gm43728, Gm3203, Gm42684, Sema3d, Gm43519, Pclo, Speer4e2, Speer4c2, Speer4cos,
Gm21999, ENSMUSG00000104540, Gnai1, ENSMUSG00000089475, Prkag2os1, ENSMUSG00000092344, Gm18343, ENSMUSG00000078182, ENSMUSG00000088150, ENSMUSG00000085099, Cib4, Emilin1, ENSMUSG00000107265, Mrpl33, Mir3473e, ENSMUSG00000096091, Plb1, ENSMUSG00000107036, Gm43850, 4930557J02Rik, Gm25918, Rgs12, Lrpap1, Sh3tc1, Tada2b,
Cfap184, Man2b2, Gm26647, ENSMUSG00000087845, Gm25377, Hs3st1, ENSMUSG00000106865, ENSMUSG00000107259, Gm43022, Cc2d2a, Gm7882, Prom1, Gm43507, Clrn2, Lap3, Med28, Gm43201, ENSMUSG00000105459, Gm43092, Gm43427, Kcnip4, Gm42772, Adgra3, Gm42460, Gm43177,
Gm43176, C130083M11Rik, Gm43180, 8030423F21Rik, ENSMUSG00000106808, Gm25608, 5830416I19Rik, Pgm2, Mir574, Gm24399, ENSMUSG00000089337, ENSMUSG00000107125, Apbb2, Uchl1, Uchl1os, Gm43279, Gm43281, Bend4, ENSMUSG00000097840, ENSMUSG00000106832, Gm42735, ENSMUSG00000085363, Commd8, Gm42571, Sgcb,
Gm43799, Spata18, Lnx1, Gm42575, ENSMUSG00000088783, Spmap2l, Gm42758, Igfbp7, Gm31049, ENSMUSG00000106746, Rpl7-ps7, ENSMUSG00000104537, Ythdc1, ENSMUSG00000105309, Gm42794, ENSMUSG00000105013, Gm42912, ENSMUSG00000106863, ENSMUSG00000094938, Parm1, Gm43688, Odaph, Cdkl2, Cxcl9, ENSMUSG00000060183,
Gm43682, ENSMUSG00000094471, Gm42603, Gm35172, ENSMUSG00000087791, 4930522N08Rik, Hnrnpdl, Tmem150c, Mrps18c, Helq, Gm43511, Gm26286, Gm36793, 9430085M18Rik, Cds1, Gm43787, ENSMUSG00000095133, Mir5619, Thoc2l, Zfp951, Lrrc8b, Lrrc8d, Zfp644, Gm28039, Brdt,
Ephx4, Gm42902, Gm43592, Rps19-ps8, Gm43083, Rnf212, Zfp932, ENSMUSG00000097863, Gtpbp6, P2rx2, Fbrsl1, ENSMUSG00000096238, Ulk1, Ttc28, Gm42780, ENSMUSG00000099130, Gm42489, ENSMUSG00000104538, Tfip11, Gm42161, ENSMUSG00000105031, Gm43336, Coro1c, Foxn4, ENSMUSG00000086302,
4930519G04Rik, Oasl2, Rpl37rt, Acads, Mlec, Rnf10, Bicdl1, ENSMUSG00000090728, ENSMUSG00000086047, Gm3786, Wsb2, Med13l, Gm5563, Rbm19, Plbd2, Oas1c, Oas1b, Oas1d, Rpl6, Gm26205, Atxn2, Gm15842, Anapc5, Rnf34, Hpd,
ENSMUSG00000094664, Gm42908, Il31, ENSMUSG00000089389, Gm24840, Gm43797, Rilpl1, Gm43034, Ccdc92, Zfp664, Rflna, Gm42838, Scarb1, Bri3bp, Gm42986, Ndufa12-ps, Gm43483, Gm42992, Gm28616, Gm43480, ENSMUSG00000072576, ENSMUSG00000106691, Syna, Eif4h, Cldn4,
Cldn3, Abhd11os, Bud23, Dnajc30, Fzd9, Fkbp6, Mir7033, Hip1, Gm43091, Srrm3, Gm42533, Lrwd1, Myl10, Ephb4, Gigyf1, Actl6b, ENSMUSG00000029720, Lrch4, Sap25, Nyap1, Mepce, Smok3a, Smok3b, Trappc14, 6330418K02Rik,
Gpc2, Stag3, Gm43720, Pvrig, A430033K04Rik, 6330403L08Rik, ENSMUSG00000106127, Chlsn, ENSMUSG00000064694, Lfng, Gm43708, Foxk1, Gm43037, Mmd2, Slc29a4, ENSMUSG00000105714, Spdye4a, Gm43398, ENSMUSG00000045345, Fam220a, Smim10l3, Cyth3, ENSMUSG00000105150, ENSMUSG00000098039, 1700018F24Rik,
Gm34333, Rpl21, Pdx1, Plut, Gm42883, Flt1, Ubl3, ENSMUSG00000106899, ENSMUSG00000087647, Gm42788, ENSMUSG00000107317, ENSMUSG00000080002, Zar1l, Gm43690, Gm24630, Gm26013, Gm43129, Mir489, Mir653, Calcr, Gm37883, ENSMUSG00000065770, Gm27190, ENSMUSG00000099178, Col28a1,
A430035B10Rik, ENSMUSG00000093317, Gm44039, Gm15473, ENSMUSG00000093902, ENSMUSG00000098525, Gm42583, Wnt16, Fam3c, Gm8945, Gm42856, Spam1, Gm20756, Prrt4, Impdh1, Gm17172, Cpa4, ENSMUSG00000086854, Cpa5, Gm13833, Podxl, ENSMUSG00000085616, Plxna4os1, Lrguk, Gm13857,
Gm13861, Gm14547, Stmp1, ENSMUSG00000095986, Dgki, Tmem213, Atp6v0a4, ENSMUSG00000106836, Fmc1, Parp12, 4930599N23Rik, Gm43479, Gm26833, Ssbp1, Trbv17, Trbv19, Gm5409, Prss2, Trbj1-1, Trbj1-2, Trbd1, Sofu1, Tas2r144, Fam131b, Gm44470,
Or2f1, Or2q1, Or2a7, Mir704, Zfp956, Gm16630, Gimap8, ENSMUSG00000108130, Gm10242, ENSMUSG00000107758, Gm43980, Stk31, Spmip4, Gm32479, ENSMUSG00000098536, ENSMUSG00000085696, Gm29430, ENSMUSG00000102373, Hoxa13, ENSMUSG00000098484, Evx1, Gm44028, Gm44434, ENSMUSG00000108283, Gm44185,
Gm24230, Adcyap1r1, Vmn1r8, Vmn1r9, Vmn1r10, Vmn1r13, Gm44114, Gm20674, Gm20672, Herc3, Tigd2, Gm19237, Ndnf, Vmn1r32, Gm36816, ENSMUSG00000107869, Igkv1-135, Igkv16-104, Igkv10-96, Igkv10-95, Igkv10-94, Gm42925, Igkv4-90, Gm42543, Igkv4-73,
ENSMUSG00000092746, ENSMUSG00000104690, Igkv5-48, Igkv8-21, Igkv8-19, Igkv3-12, Gm44427, Gm44130, Rnf103, Kdm3a, St3gal5, Tmem150a, Tgoln1, Gm37969, Tcf7l1, Suclg1, Gm44475, Gm44437, Ctnna2, Tacr1, Gm32591, Gm6312, Gm44287, Tet3, Gm44012,
ENSMUSG00000081669, Rab11fip5, Nat8, Nat8f4, Gm18290, Nfu1, ENSMUSG00000084613, ENSMUSG00000108120, ENSMUSG00000108010, ENSMUSG00000047046, Kbtbd12, Mgll, ENSMUSG00000097730, Gm44005, Podxl2, Gm44178, 4933427D06Rik, Vmn1r-ps32, ENSMUSG00000107397, Gm25094, ENSMUSG00000045095, Lrig1, Gm44065, Uba3, Gm25852,
ENSMUSG00000105902, ENSMUSG00000084547, Gm44104, Gpr27, Gm26748, Gm33201, Gm44044, Gm44107, 1700049E22Rik, Gm43950, Chl1, Setmar, Bhlhe40, 0610040F04Rik, Gm43928, Vgll4, Tamm41, Syn2, ENSMUSG00000097486, Mkrn2os, Gm44157, Gm44206, ENSMUSG00000092625, Gm44076, Or6d15,
Rassf4, ENSMUSG00000107434, Rasgef1a, Csgalnact2, Lrtm2, Bid, Gm4651, Usp18, Iqsec3, 1700063H04Rik, Gm5112, Clec4a3, Clec4a4, ENSMUSG00000095544, ENSMUSG00000107600, ENSMUSG00000107552, Eno2, P3h3, Ptms, Chd4, Iffo1, Cd9, Ndufa9, ENSMUSG00000106843, Nrip2,
Gm15862, Gm44067, Clec2g, ENSMUSG00000079295, Clec12b, Gabarapl1, ENSMUSG00000097675, Klri2, Klra4, Gm6590, Gm44118, Styk1, Gm18688, Tas2r109, Lrp6, Borcs5, Fam234b, Gm36582, Eif4a3l1, Smco3, Strap, Plcz1, Capza3, Gm44158, Plekha5,
ENSMUSG00000084477, ENSMUSG00000087904, Gm20400, Recql, Golt1b, Abcc9, Etnk1, Gm44068, ENSMUSG00000087302, Sox5, ENSMUSG00000072677, ENSMUSG00000086731, Kras, Gm15706, Gm44428, Gm25373, Gm43931, ENSMUSG00000084291, Smco2, ENSMUSG00000086019, ENSMUSG00000089948, Gm17216, Tmtc1, Gm15781, Bicd1,
ENSMUSG00000107985, Gm44921, Mir3572, Pira2-ps1, 9430041J12Rik, ENSMUSG00000082782, Gm44807, Dnaaf3, Syt5, Hspbp1, Cox6b2, Garin5b, Tmem238, Rpl28, Ube2s, 4632433K11Rik, Zfp772, Gm3912, ENSMUSG00000110139, Vmn1r78, Trim28, ENSMUSG00000100468, Vmn1r90, Gtpbp4-ps1, Kptn,
Ccdc9, Gm29443, Calm3, Gm44563, ENSMUSG00000108471, Rsph6a, Gipr, Ppm1n, ENSMUSG00000108854, Ppp1r13l, Nkpd1, Ppp1r37, Cblc, Rpl7a-ps8, Vmn1r-ps85, Vmn1r178, ENSMUSG00000118444, ENSMUSG00000118477, ENSMUSG00000108567, Irgc, Cadm4, Lypd11, Cd79a, ENSMUSG00000108503, ENSMUSG00000108304,
Axl, Cyp2b13, ENSMUSG00000101800, ENSMUSG00000108692, Ltbp4, Hipk4, Gmfg, Lrfn1, 1700028B04Rik, Acp7, Ccer2, Actn4, Rasgrp4, Kcnk6, Gm44632, Mir1964, Alkbh6, Gm17077, Usf2, Fxyd5, ENSMUSG00000099536, Lrp3, Cep89, Faap24, Tdrd12,
Nudt19, Pdcd5, Gm38340, Ccne1, 4930558N11Rik, Gm45839, Zfp936, Gm45135, Klk1b5, Gm15517, Shank1, Ptov1, Med25, Ap2a1, ENSMUSG00000109111, Scaf1, Rcn3, Gm45669, Snord35b, Dkkl1, Trpm4, ENSMUSG00000109632, Fut2b, Nomo1, Gm45486,
Gm45629, Gtf2h1, Hps5, Tsg101, Mir7056, Gm44969, Mrgprc3-ps, Gm29563, Mrgpra4, Gm45041, Gm7336, Luzp2, Siglech, Gm44508, Gm19187, ENSMUSG00000094218, Mkrn3, Gm3307, Gm44627, Mir6416, Fan1, Tm2d3, Snrpa1, Gm18988, Gm10974,
ENSMUSG00000109039, Gm45098, Cers3, Igf1r, Nr2f2, Gm44811, Slco3a1, Sv2b, 1500012K07Rik, Rlbp1, Mir9-3hg, Gm44951, Gm45203, Gm45206, Cib1, Gdpgp1, Man2a2, Gm44851, Zscan2, ENSMUSG00000109401, Hdgfl3, ENSMUSG00000109163, Olfr290, Gm45541, Gm6230,
ENSMUSG00000094780, Gm2546, ENSMUSG00000062235, Gm45201, Ccdc90b, Gm45039, Gm44633, Gab2, ENSMUSG00000108405, Map6, Or2at1, Lipt2, Pgm2l1, ENSMUSG00000099137, Fchsd2, Inppl1, Gm45319, Lrrc51, Gm18255, Gm8556, ENSMUSG00000109906, Or52b4, Or51d1, Or51f5, Or51a8,
Or52r1c, Or52ab2, ENSMUSG00000082739, Or52s6, Or52ae7, Or51q1c, ENSMUSG00000082154, Or52h9, ENSMUSG00000082084, Or52e7, Gm45667, Smpd1, Apbb1, Gvin5, Or2ag13, Or2ag17, Or10a5, Or10a2, Or5p50, Or5p60, Rpl27a, Snora3, Gm23100, Gm17219, Gm15994,
Pth, Copb1, Psma1, ENSMUSG00000084492, Xylt1, Gm45153, Gm25683, Tmc7, Gm39079, Dcun1d3, Mettl9, ENSMUSG00000053081, Usp31, Ubfd1, Ears2, Dctn5, Palb2, Ern2, Nsmce1, Gm44876, Sbk1, Rabep2, Gm44854, ENSMUSG00000064429, Spn,
Zfp553, Zfp747, Bcl7c, Mir762, Ctf2, Hsd3b7, Gm21974, Vkorc1, ENSMUSG00000108437, ENSMUSG00000108696, Armc5, ENSMUSG00000077283, ENSMUSG00000108713, Chst15, ENSMUSG00000109137, Nkx1-2, ENSMUSG00000109842, ENSMUSG00000110282, Gm45671, D7Ertd443e, Gm45532, ENSMUSG00000109598, C030029H02Rik, Ebf3, Gm45397,
Tcerg1l, Jakmip3, Mir6401, Adgra1, Utf1, Zfp511, Tubgcp2, Mtg1, Or6f2, Or6b13, ENSMUSG00000109875, Or12j2, Or12j5, Pgghg, Gm45299, Sigirr, Lrrc56, Sct, Gatd1, Cd151, Gm10575, Ap2a2, Muc6, Brsk2, Dusp8,
ENSMUSG00000109958, Syt8, Gm38321, ENSMUSG00000099240, Cdkn1c, Phlda2, Tnfrsf22, Fgf3, Fgf4, Fgf15, ENSMUSG00000108977, Mrgprf, Saxo5, Zfp358, ENSMUSG00000074482, Ccl25, Gm7434, Gm24288, ENSMUSG00000109056, Gm45076, Gm45073, Arglu1, 4933430N04Rik, ENSMUSG00000109551, Gm44789,
9530052E02Rik, ENSMUSG00000085573, ENSMUSG00000096957, Rab20, Ankrd10, Mir7238, Gm6524, ENSMUSG00000031510, Gm15875, Gm33326, Spaca7, ENSMUSG00000097421, Tubgcp3, 4931415C17Rik, Gm15347, Proz, Gm17022, Adprhl1, Gm24231, Gm22551, Gm40466, Gm21092, Gm6689, ENSMUSG00000109938, Mrps31,
Ap3m2, ENSMUSG00000054822, Adam18, Adam32, Gm45745, Gm39147, Gm10689, Gm45238, Gm45570, Gm17484, 1700047A11Rik, Gm45251, ENSMUSG00000110345, ENSMUSG00000091154, Adgra2, Mak16, ENSMUSG00000088162, Purg, ENSMUSG00000049476, Dusp4, ENSMUSG00000110116, Adam24, Adam39, Frg1, Gm37972,
Mtnr1a, ENSMUSG00000086190, Stox2, Ing2, E030037K01Rik, ENSMUSG00000064508, Wwc2, Tenm3, ENSMUSG00000106349, Aga, Spcs3, Asb5, 4930518J21Rik, Fbxo8, Cep44, ENSMUSG00000109899, Galnt7, Hpf1, Gm22324, Tll1, Klhl2, Tma16, Npy5r, Gm39185, Gm24677,
Gm45739, Gm19170, Ints10, Lpl, Gm45780, Zfp930, Klhl26, Pgpep1, Iqcn, Arrdc2, ENSMUSG00000077563, Mir7067, Ocel1, Nr2f6, Mrpl34, Tmem221, Zfp709, Cyp4f18, Rab8a, Gm16091, ENSMUSG00000110532, ENSMUSG00000093276, Gm45705, Gm7948, Gm45821,
Rasd2, ENSMUSG00000110057, Gm45602, Gm39288, Gab1, Ptger1, Ddx39a, ENSMUSG00000084682, Prkaca, Dcaf15, Brme1, Cc2d1a, Gm26887, D8Ertd738e, Ier2, Gm50464, G430095P16Rik, ENSMUSG00000003812, ENSMUSG00000092826, Mast1, Junb, Zfp791, ENSMUSG00000084895, 4921524J17Rik, Abcc12,
Brd7, ENSMUSG00000105321, Gm19935, Gm22428, Gm45666, ENSMUSG00000090778, Gm45293, Lpcat2, Slc6a2, Ces1a, Gm30132, Gnao1, ENSMUSG00000097194, Psme3ip1, Rspry1, Arl2bp, Ccl22, Adgrg5, Gm31224, ENSMUSG00000110623, 1600027J07Rik, Cmtm2a, ENSMUSG00000110642, Cmtm2b, ENSMUSG00000078953,
Cmtm3, Gm45877, Dync1li2, ENSMUSG00000110639, Gm45782, Ces3a, ENSMUSG00000099465, B3gnt9, Plekhg4, Kctd19, Mir1966, ENSMUSG00000080021, Edc4, Psmb10, Has3, Pdf, Nfat5, Nob1, Rps26-ps1, Psmd7, Mir1957b, Ctrb1, Cfdp1, Syce1l, 4933408N05Rik,
Gm16118, Gm45733, Plcg2, Gm45721, Kcng4, ENSMUSG00000110453, Crispld2, Gins2, ENSMUSG00000097773, Emc8, Gm27021, Gm27030, ENSMUSG00000064642, Gm15899, Acsf3, Gm39271, Gm45743, Mir7079, Gm4316, Spata2l, Drc4, ENSMUSG00000094541, Gm29773, Taf5l, Map3k21,
Gm26100, Zfp1006, Gm10718, Gucy1a2, Kbtbd3, Msantd4, Mmp1b, Tmem123, Yap1, Gm45494, Gm19324, Gm32014, Gm16833, Arhgap42, ENSMUSG00000111061, Gm47535, Gpr83, Med17, Or7g16, Or7g35, Gm48738, Zfp846, Fbxl12os, Gm48069, Pin1,
Gm50491, Eif3g, Zglp1, Fdx2, Gm49373, Tyk2, Dnm2, Ldlr, ENSMUSG00000097155, Cnn1, Zfp599, Gm39307, Matcap2, Gm16165, E130101E03Rik, Gm48272, ENSMUSG00000111240, Gm47714, Adamts8, St14, Kcnj5, Gm27201, Gm37082, Gm27240, Gm47778,
ENSMUSG00000088605, Gm10177, Gm47963, Or8b9, Or8d2, Or8g50, Or8g53, ENSMUSG00000097205, Clmp, Gm48294, Gm48565, Gm48742, Gm35835, Gm29961, Gm47542, Gm23326, Vps11, Ddx6, Gm30671, Phldb1, Kmt2a, Ube4a, Tmprss4, 4833428L15Rik, Bace1,
Apoa1, Nxpe1-ps, ENSMUSG00000063543, Ttc12, Gm11149, Plet1os, Ppp2r1b, Sik2, Hoatz, Gm32742, Gm8959, Zc3h12c, ENSMUSG00000032048, ENSMUSG00000110867, Chrna5, Gm7395, Tmem266, Gm23407, Gm7435, Cspg4, Cimap1c, Snupn, Rpp25, Fam219b, ENSMUSG00000097445,
Cplx3, Arid3b, Cyp11a1, 1600029O15Rik, Mir6385, Stoml1, 4930461G14Rik, Cd276, ENSMUSG00000093473, Rec114, Neo1, Gm33180, Tmem202, Gramd2a, Gm19208, Rplp1, ENSMUSG00000084540, Gm6257, ENSMUSG00000110768, Tipin, Dpp8, ENSMUSG00000111712, Pdcd7, Ubap1l, Kbtbd13,
Pclaf, Gm22657, Ppib, Fbxl22, Ca12, Lactb, Tln2, Gm28731, ENSMUSG00000111043, Fam81a, ENSMUSG00000111631, Aldh1a2, ENSMUSG00000104432, Gm37137, ENSMUSG00000098412, Gm25163, ENSMUSG00000099019, 4930509E16Rik, Gm18014, Prtg, Gm24141, Gm27189, Arpp19, ENSMUSG00000111348, Tmod2,
Lysmd2, Lrrc1, ENSMUSG00000099094, Gm47824, Gm26377, ENSMUSG00000110856, ENSMUSG00000086608, ENSMUSG00000092581, Senp6, Gm20648, ENSMUSG00000111839, Hmgn3, Gm29054, Gm39384, Gm29164, Tbx18, Trim43a, ENSMUSG00000081520, Gm18378, ENSMUSG00000102406, ENSMUSG00000101822, Gm5370, Chst2, Gm38375, Gm28924,
ENSMUSG00000056418, ENSMUSG00000084701, ENSMUSG00000101376, Nmnat3, Gm2950, Mras, 1600029I14Rik, Gm28267, Gm37621, ENSMUSG00000088324, Gm47000, ENSMUSG00000099773, Acp3, Nudt16, Pik3r4, Tlr9, Iqcf1, Tex264, Rbm15b, Gm17040, Naa80, Sema3f, Iho1, ENSMUSG00000092915, Gm49209,
Arih2, Gm24259, Gm37714, ENSMUSG00000103785, Gm37284, Col7a1, Spink8, ENSMUSG00000098956, Gm42763, Gm42470, Mir128-2, 2900079G21Rik, Clasp2, ENSMUSG00000097821, ENSMUSG00000087925, Cmtm7, Gadl1, ENSMUSG00000080848, Gm4668, Gm48038, Eomes, Gm45897, Vill, Myd88, Wdr48,
Gm2449, Cx3cr1, ENSMUSG00000111792, Gm26448, 1700020M21Rik, Ctnnb1, ENSMUSG00000084706, Ulk4, ENSMUSG00000110863, Zbtb47, ENSMUSG00000097820, Higd1a, ENSMUSG00000111079, ENSMUSG00000111605, Gm47121, Ccr9, Slc6a20a, Gm17200, Ccr3, ENSMUSG00000068243, Porcn, ENSMUSG00000081959, Lancl3, Gm25481, Rpgr,
Tspan7, Gm14515, Med14, Gm14634, Dusp21, Slc9a7, Araf, Syn1, Slc25a43, Gm15008, ENSMUSG00000080896, Gm14613, Sash3, Rbmx2, Fsip2l, Or1aa2, Gm5388, Ccdc160, Mir503hg, ENSMUSG00000087365, Zfp449, Gm26312, Mir505, Atp11c, ENSMUSG00000089398,
ENSMUSG00000089177, Tmem185a, Mamld1, ENSMUSG00000085284, Vma21, Fate1, Gabre, Zfp185, Zfp275, Trex2, Gm14817, Avpr2, ENSMUSG00000080829, Gm4989, ENSMUSG00000065935, Gm14711, Tbl1x, Tmem47, Dmd, Gm6964, Gm25006, ENSMUSG00000084289, Pola1, Pcyt1b, Eif2s3x,
Rpl13-ps5, Gpr165, Gm14802, Dlg3, Zmym3, Tsix, Nexmif, Pbdc1, Atp7a, Fnd3c2, Cysltr1, ENSMUSG00000081395, ENSMUSG00000082939, Gm23322, Hdx, Pcdh11x, ENSMUSG00000084054, ENSMUSG00000095563, Gm14985, Gm15154, Rpl36a, Nxf7, Tcp11x2, Bex4, ENSMUSG00000088864,
Fam199x, Col4a6, Tmem164, ENSMUSG00000081646, Mir1912, Mir1264, Itih6, Iqsec2, Klf8, ENSMUSG00000052157, Ptchd1, Gm15156, ENSMUSG00000055109, Gm15172, Rps6ka3, ENSMUSG00000092898, ENSMUSG00000083516, Scml2, ENSMUSG00000065943, ENSMUSG00000080394, Gm23786, ENSMUSG00000064428, Gm22023, Ofd1, Trappc2,
Gm15223, Tmsb4x, Frmpd4, Hccs, Kdm5d, ENSMUSG00000101059, Gm28921
